Organism: Homo sapiens
Source: Enrichr library HuBMAP ASCT plus B augmented w RNAseq Coexpression
Set type: marker genes of a cell type
Resource: https://hubmapconsortium.github.io/ccf-asct-reporter/

Genes (99):
ADAMTS17 AKAP13 ANKRD44 APBB1IP ARHGAP31 ARHGEF6 BTN3A3 CCR5 CD2 CD247 CD28 CD3E CD4 CD5 CD6 CD96 CELF2 CTLA4 CTSO CYLD CYTIP DDX60 DPYD ETS1 EVI2A
FGL2 FLI1 GBP1 GBP4 GIMAP1 GIMAP4 GIMAP5 GIMAP6 GIMAP7 GIMAP8 GPR171 GPRIN3 GVINP1 GZMA GZMK HECA HLA-A HLA-B HLA-DPA1 HLA-DPB1 HLA-DRA HLA-DRB1 HLA-E HLA-F ICOS
IL16 IL2RB IL7R IRF4 ITGA4 ITK KCNA3 LSP1 LYST MAF MDFIC NLRC5 NR3C2 PAG1 PARP8 PIK3R5 PLCL2 PRKCH PTGDR PTGER4 PYHIN1 RBMS1 RFTN1 RIN3 RNF125
RORA RUNX3 S1PR1 SAMD9L SATB1 SIRPG SLA SLC9A9 SLFN11 SLFN5 SNTB1 STAT4 SYNE1 TAGAP TBX21 THEMIS TIGIT TMEM204 TMEM71 TRAC TRAF1 TRAT1 WIPF1 ZAP70

Set: Inh L2-5 Pvalb Hhipl1 (id:305)
